Organism: Macaca mulatta
Source: Gene Ontology annotations
Aspect: biological process
Evidence codes: IBA biological aspect of ancestor; IEA electronic annotation; IMP mutant phenotype; ISS sequence or structural similarity

Genes annotated directly (10):
- ISG20 (interferon stimulated exonuclease gene 20): involved in, IBA; IEA
- OAS3 (2'-5'-oligoadenylate synthetase 3): involved in, IEA; IBA
- OASL (2'-5'-oligoadenylate synthetase like): involved in, IBA; IEA
- RNASEL (ribonuclease L): involved in, IBA; IEA
- ATG7 (autophagy related 7): involved in, IMP PMID:25127057
- TRIM5 (tripartite motif containing 5): involved in, IMP PMID:25127057
- PLSCR1 (phospholipid scramblase 1): involved in, ISS
- SQSTM1 (sequestosome 1): involved in, IMP PMID:25127057
- BECN1 (beclin 1): involved in, IMP PMID:25127057
- OAS1 (2'-5'-oligoadenylate synthetase 1): involved in, ISS; IBA; IEA

Genes annotated directly: involved in, IEA (25):
- ZC3HAV1 (zinc finger CCCH-type containing, antiviral 1)
- ZNFX1 (zinc finger NFX1-type containing 1)
- EIF2AK2 (eukaryotic translation initiation factor 2 alpha kinase 2)
- TRIM6 (tripartite motif containing 6)
- MX1 (MX dynamin like GTPase 1)
- FAM111A (FAM111 trypsin like peptidase A)
- MAVS (mitochondrial antiviral signaling protein)
- TNF (tumor necrosis factor)
- IFIT5 (interferon induced protein with tetratricopeptide repeats 5)
- SHFL (shiftless antiviral inhibitor of ribosomal frameshifting)
- IFI16 (interferon gamma inducible protein 16)
- BST2 (bone marrow stromal cell antigen 2)
- IFNB1 (interferon beta 1)
- N4BP1 (NEDD4 binding protein 1)
- APOBEC3H (apolipoprotein B mRNA editing enzyme catalytic subunit 3H)
- SRPK2 (SRSF protein kinase 2)
- ISG15 (ISG15 ubiquitin like modifier)
- PROX1 (prospero homeobox 1)
- IFIT1 (interferon induced protein with tetratricopeptide repeats 1)
- RSAD2 (radical S-adenosyl methionine domain containing 2)
- APOBEC3G (apolipoprotein B mRNA editing enzyme catalytic subunit 3G)
- CCL5 (C-C motif chemokine ligand 5)
- SLPI (secretory leukocyte peptidase inhibitor)
- SRPK1 (SRSF protein kinase 1)
- ILF3 (interleukin enhancer binding factor 3)

Genes annotated directly: involved in, IBA (6):
- A0A1D5RHF9
- F6ZD87
- F6ZD94
- LOC697687
- LOC720763 (interferon-induced transmembrane protein 3-like)
- OAS2 (2'-5'-oligoadenylate synthetase 2)

Further genes annotated to more specific terms (5):
APOBEC3A, INPP5K, HMGA2, APOBEC3B, AICDA

GO term: negative regulation of viral genome replication
Any process that stops, prevents, or reduces the frequency, rate or extent of viral genome replication.
Identifier: GO:0045071
Synonyms: down regulation of viral genome replication; down-regulation of viral genome replication; downregulation of viral genome replication
Parent terms: is a regulation of viral genome replication; is a negative regulation of viral process
Regulates: negatively regulates viral genome replication
Child terms with annotated genes: negative regulation of single stranded viral RNA replication via double stranded DNA intermediate (7)
